Chromosome 17 deletion
Homo sapiens, Enrichr library Rare Diseases AutoRIF Gene Lists

Set type: genes associated with a disease
Resource: https://amp.pharm.mssm.edu/geneshot/

Genes (51):
ACADVL, AICDA, ASGR1, ATM, BAX, BCL2, BCR, BTK, CA10, CACNA1G, CD4, CD5, CD52, CENPA, CHAD, CIT, COL1A1, COL3A1, DVL2, FAP, FKBP10, GABARAP, HP, IGF2R, ITGA4,
KANSL1, KAT8, LHX1, MDM2, MYC, MYCN, NF1, NOG, PLG, PMP22, RAI1, RB1, REN, SCT, SMS, STS, TBX2, TBX4, TEF, TG, TLE5, TLR9, TNFRSF13B, TOP2A, TP53,
ZAP70
